Organism: Homo sapiens
Source: Gene Ontology annotations
Aspect: biological process
Evidence codes: IDA direct assay; IEA electronic annotation; IMP mutant phenotype

Genes annotated directly (1):
- MPI (mannose phosphate isomerase): involved in, IDA PMID:8307007; IMP PMID:9525984; IEA

GO term: mannose to fructose-6-phosphate catabolic process
The chemical reactions and pathways in which mannose, the aldohexose manno-hexose, is converted to fructose-6-phosphate.
Identifier: GO:0061611
Synonyms: mannose metabolism to fructose-6-phosphate
Parent terms: is a fructose 6-phosphate metabolic process; is a mannose catabolic process
